Regulator: ARHGAP35 (Rho GTPase activating protein 35)
Species: Homo sapiens
Database: RegNetwork

Targets (5):
- CSK (C-terminal Src kinase)
- PTPRZ1 (protein tyrosine phosphatase receptor type Z1)
- RHOA (ras homolog family member A)
- SRC (SRC proto-oncogene, non-receptor tyrosine kinase)
- THY1 (Thy-1 cell surface antigen)
